AP000721.4
Homo sapiens, miEAA, NPInter mature

microRNAs (14):
hsa-miR-615-3p, hsa-miR-130a-3p, hsa-miR-214-5p, hsa-miR-23b-3p, hsa-miR-23a-3p, hsa-miR-503-3p, hsa-miR-497-3p, hsa-miR-424-5p, hsa-miR-16-1-3p, hsa-miR-23c, hsa-miR-15b-5p, hsa-miR-195-3p, hsa-miR-103a-2-5p, hsa-miR-184
